Organism: Homo sapiens
Source: Harmonizome dataset PFOCR Pathway Figure Associations 2023
Set type: pathway

Genes (8):
- AMBRA1 (autophagy and beclin 1 regulator 1)
- ATG13 (autophagy related 13)
- MTOR (mechanistic target of rapamycin kinase)
- PML (PML nuclear body scaffold)
- PTEN (phosphatase and tensin homolog)
- TSC1 (TSC complex subunit 1)
- TSC2 (TSC complex subunit 2)
- UVRAG (UV radiation resistance associated)

Gene set: PMC3230308__F1
Autophagy pathway and relationship to mTOR signaling (Pathway Figure Optical Character Recognition, )
Study: PMC3230308
Link: https://pfocr.wikipathways.org/figures/PMC3230308__F1.html
